Eye-retinal Pigment Epithelial Cell
Homo sapiens, Enrichr library Tabula Sapiens

Set type: marker genes of a cell type
Resource: https://tabula-sapiens-portal.ds.czbiohub.org/

Genes (100):
- SRP14 (signal recognition particle 14)
- RPS27 (ribosomal protein S27)
- EEF1A1 (eukaryotic translation elongation factor 1 alpha 1)
- MT-CO3 (mitochondrially encoded cytochrome c oxidase III)
- MT-CYB (mitochondrially encoded cytochrome b)
- RPL18A (ribosomal protein L18a)
- COX5B (cytochrome c oxidase subunit 5B)
- ATP5MG (ATP synthase membrane subunit g)
- FRZB (frizzled related protein)
- RPL19 (ribosomal protein L19)
- FTL (ferritin light chain)
- CRYAB (crystallin alpha B)
- CLU (clusterin)
- PCP4 (Purkinje cell protein 4)
- RPL26 (ribosomal protein L26)
- RPS13 (ribosomal protein S13)
- TMA7 (translation machinery associated 7 homolog)
- IGFBP7 (insulin like growth factor binding protein 7)
- BSG (basigin (Ok blood group))
- RPS24 (ribosomal protein S24)
- NACA (nascent polypeptide associated complex subunit alpha)
- COX7C (cytochrome c oxidase subunit 7C)
- TMEM59 (transmembrane protein 59)
- CD63 (CD63 molecule)
- PMEL (premelanosome protein)
- BEST1 (bestrophin 1)
- RPL34 (ribosomal protein L34)
- RPL39 (ribosomal protein L39)
- MYL6 (myosin light chain 6)
- RPL36 (ribosomal protein L36)
- GPX4 (glutathione peroxidase 4)
- RPE65 (retinoid isomerohydrolase RPE65)
- RPS15 (ribosomal protein S15)
- MT-ND3 (mitochondrially encoded NADH dehydrogenase 3)
- PTMA (prothymosin alpha)
- PEBP1 (phosphatidylethanolamine binding protein 1)
- RLBP1 (retinaldehyde binding protein 1)
- CHCHD10 (coiled-coil-helix-coiled-coil-helix domain containing 10)
- NPC2 (NPC intracellular cholesterol transporter 2)
- COX6C (cytochrome c oxidase subunit 6C)
- CALM1 (calmodulin 1)
- MT1G (metallothionein 1G)
- ITGAV (integrin subunit alpha V)
- RPS6 (ribosomal protein S6)
- RPL3 (ribosomal protein L3)
- UBB (ubiquitin B)
- ATP5F1E (ATP synthase F1 subunit epsilon)
- POLR2L (RNA polymerase II, I and III subunit L)
- SERF2 (small EDRK-rich factor 2)
- APLP2 (amyloid beta precursor like protein 2)
- ITGB8 (integrin subunit beta 8)
- FTH1 (ferritin heavy chain 1)
- RPS27A (ribosomal protein S27a)
- RPS28 (ribosomal protein S28)
- SERPINF1 (serpin family F member 1)
- GNG11 (G protein subunit gamma 11)
- TPT1 (tumor protein, translationally-controlled 1)
- LRAT (lecithin retinol acyltransferase)
- TIMP3 (TIMP metallopeptidase inhibitor 3)
- SELENOW (selenoprotein W)
- RPL35A (ribosomal protein L35a)
- ATP1B1 (ATPase Na+/K+ transporting subunit beta 1)
- PTGDS (prostaglandin D2 synthase)
- RPL30 (ribosomal protein L30)
- MT-ATP6 (mitochondrially encoded ATP synthase 6)
- CTSD (cathepsin D)
- UQCRB (ubiquinol-cytochrome c reductase binding protein)
- RPL37A (ribosomal protein L37a)
- GAPDH (glyceraldehyde-3-phosphate dehydrogenase)
- MT-ND1 (mitochondrially encoded NADH dehydrogenase 1)
- RPL32 (ribosomal protein L32)
- RPS8 (ribosomal protein S8)
- RPL41 (ribosomal protein L41)
- RPS23 (ribosomal protein S23)
- TOMM7 (translocase of outer mitochondrial membrane 7)
- COXFA4 (cytochrome c oxidase associated subunit FA4)
- RPL37 (ribosomal protein L37)
- RPS9 (ribosomal protein S9)
- NDUFB2 (NADH:ubiquinone oxidoreductase subunit B2)
- TTR (transthyretin)
- TYRP1 (tyrosinase related protein 1)
- FHIT (fragile histidine triad diadenosine triphosphatase)
- ENPP2 (ectonucleotide pyrophosphatase/phosphodiesterase 2)
- RPS4X (ribosomal protein S4 X-linked)
- COX8A (cytochrome c oxidase subunit 8A)
- ITM2B (integral membrane protein 2B)
- MT-CO1 (mitochondrially encoded cytochrome c oxidase I)
- RPS14 (ribosomal protein S14)
- TMEM98 (transmembrane protein 98)
- RNASE1 (ribonuclease A family member 1, pancreatic)
- MT-ND4 (mitochondrially encoded NADH dehydrogenase 4)
- MT-ND2 (mitochondrially encoded NADH dehydrogenase 2)
- GSTP1 (glutathione S-transferase pi 1)
- MT-CO2 (mitochondrially encoded cytochrome c oxidase II)
- CST3 (cystatin C)
- RPLP1 (ribosomal protein lateral stalk subunit P1)
- RGR (retinal G protein coupled receptor)
- RPS3A (ribosomal protein S3A)
- RDH10 (retinol dehydrogenase 10)
- TRPM3 (transient receptor potential cation channel subfamily M member 3)
